# regulation of G2/M transition of mitotic cell cycle

Organism: Candida parapsilosis CDC317
Source: Gene Ontology annotations
Aspect: biological process
Evidence codes: IEA electronic annotation

Any signaling pathway that modulates the activity of a cell cycle cyclin-dependent protein kinase to modulate the switch from G2 phase to M phase of the mitotic cell cycle.

Genes annotated directly (1):
- CLB2 (B-type cyclin): acts upstream of or within, IEA

Further genes annotated to more specific terms (26):
RAD53, HTA2, DBF2, PTP1, RCK2, HOG1, RIM15, CMK2, CPAR2_603660, TOR1, CDC55, CDC14, IPL1, CDC6, CPAR2_102450, CDC5, CPAR2_704020, GIN4, RFC2, KIN3, ORC1, BMH1, MEC1, PPH21, DDC1,
CPAR2_407680

Identifier: GO:0010389
Synonyms: regulation of mitotic entry
Parent terms: is a regulation of mitotic cell cycle phase transition; is a regulation of cell cycle G2/M phase transition
Regulates: regulates G2/M transition of mitotic cell cycle
Child terms with annotated genes: positive regulation of G2/M transition of mitotic cell cycle (11); negative regulation of G2/M transition of mitotic cell cycle (19)
